GO term: kinesin complex
Species: Homo sapiens
Database: Gene Ontology annotations
Description: Any complex that includes a dimer of molecules from the kinesin superfamily, a group of related proteins that contain an extended region of predicted alpha-helical coiled coil in the main chain that likely produces dimerization. The native complexes of several kinesin family members have also been shown to contain additional peptides, often designated light chains as all of the noncatalytic subunits that are currently known are smaller than the chain that contains the motor unit. Kinesin complexes generally possess a force-generating enzymatic activity, or motor, which converts the free energy of the gamma phosphate bond of ATP into mechanical work.
Identifier: GO:0005871
Parent terms: is a microtubule associated complex
Child terms with annotated genes: plus-end kinesin complex (3); kinesin I complex (1); kinesin II complex (3)
Aspect: cellular component
Evidence codes: IBA biological aspect of ancestor; IEA electronic annotation; ISS sequence or structural similarity; TAS traceable author statement

Genes annotated directly (11):
- KIF3C (kinesin family member 3C): part of, TAS PMID:9480755; IBA
- KIF5B (kinesin family member 5B): part of, TAS PMID:1607388; IBA
- KLC2 (kinesin light chain 2): part of, IEA; ISS
- KLC1 (kinesin light chain 1): part of, TAS PMID:9624122; IEA; ISS
- KIF11 (kinesin family member 11): part of, TAS PMID:8548803
- KIF23 (kinesin family member 23): part of, TAS PMID:1406973; IBA
- KIF5C (kinesin family member 5C): part of, TAS PMID:9782088; IBA
- KIF2C (kinesin family member 2C): part of, TAS PMID:9434124; IBA
- KIF25 (kinesin family member 25): part of, TAS PMID:9925916; IBA
- KIFC3 (kinesin family member C3): part of, TAS PMID:9782090; IEA
- KIF5A (kinesin family member 5A): part of, TAS PMID:7514426; IBA

Genes annotated directly: part of, IBA (31):
- KIF20B (kinesin family member 20B)
- KIF1A (kinesin family member 1A)
- KIF13B (kinesin family member 13B)
- KIF20A (kinesin family member 20A)
- KIF3B (kinesin family member 3B)
- KIFC2 (kinesin family member C2)
- KIF1C (kinesin family member 1C)
- KIF14 (kinesin family member 14)
- KIF28P (kinesin family member 28, pseudogene)
- KIF21B (kinesin family member 21B)
- KIF18A (kinesin family member 18A)
- NDEL1 (nudE neurodevelopment protein 1 like 1)
- KIF1B (kinesin family member 1B)
- KIF27 (kinesin family member 27)
- KIF6 (kinesin family member 6)
- KIF2B (kinesin family member 2B)
- KIF22 (kinesin family member 22)
- KIF3A (kinesin family member 3A)
- KIF21A (kinesin family member 21A)
- KIF15 (kinesin family member 15)
- KIF16B (kinesin family member 16B)
- KIF17 (kinesin family member 17)
- KIF19 (kinesin family member 19)
- KIF12 (kinesin family member 12)
- KIF13A (kinesin family member 13A)
- KIF7 (kinesin family member 7)
- KIFC1 (kinesin family member C1)
- KIF2A (kinesin family member 2A)
- NDE1 (nudE neurodevelopment protein 1)
- KIF18B (kinesin family member 18B)
- KIF9 (kinesin family member 9)

Genes annotated directly: part of, IEA (5):
- DISC1 (DISC1 scaffold protein)
- KIFAP3 (kinesin associated protein 3)
- KLC4 (kinesin light chain 4)
- PAFAH1B1 (platelet activating factor acetylhydrolase 1b regulatory subunit 1)
- KLC3 (kinesin light chain 3)

Further genes annotated to more specific terms (1):
BORCS5
